Quadriplegia
Homo sapiens, Enrichr library DisGeNET

Set type: genes associated with a disease
Resource: https://www.disgenet.org

Genes (24):
- ALS2 (alsin Rho guanine nucleotide exchange factor ALS2)
- APOE (apolipoprotein E)
- ARSA (arylsulfatase A)
- ARX (aristaless related homeobox)
- BCAP31 (B cell receptor associated protein 31)
- CACNA1S (calcium voltage-gated channel subunit alpha1 S)
- COL4A1 (collagen type IV alpha 1 chain)
- DPYD (dihydropyrimidine dehydrogenase)
- F5 (coagulation factor V)
- GABRA3 (gamma-aminobutyric acid type A receptor subunit alpha3)
- KCNJ18 (potassium inwardly rectifying channel subfamily J member 18)
- KCNT1 (potassium sodium-activated channel subfamily T member 1)
- MBL2 (mannose binding lectin 2)
- MTHFR (methylenetetrahydrofolate reductase)
- NADK2 (NAD kinase 2, mitochondrial)
- PLP1 (proteolipid protein 1)
- PMP22 (peripheral myelin protein 22)
- PNKP (polynucleotide kinase 3'-phosphatase)
- PRF1 (perforin 1)
- PRPS1 (phosphoribosyl pyrophosphate synthetase 1)
- RANBP2 (RAN binding protein 2)
- TFG (trafficking from ER to golgi regulator)
- TNF (tumor necrosis factor)
- UCP2 (uncoupling protein 2)
